# kidney cancer

Organism: Homo sapiens
Source: PTMsigDB
Category: disease-associated sites curated by PhosphoSitePlus

Proteins with sites that go up (5):
- RALGAPA2 (Ral GTPase activating protein catalytic subunit alpha 2): T715 up; S486 up; PMID 22580611
- AKT1 (AKT serine/threonine kinase 1): S473 up; PMID 12649200, 19118035, 22580611
- ECHS1 (enoyl-CoA hydratase, short chain 1): K101-ac up
- MET (MET proto-oncogene, receptor tyrosine kinase): Y1349 up; PMID 16914575
- CTTN (cortactin): Y421 up; PMID 21696810

Proteins with sites that go both ways (1):
- CDKN1B (cyclin dependent kinase inhibitor 1B): T157 up; T198 down; PMID 19118035
